Organism: Xenopus laevis
Source: Xenbase phenotype annotations

Genes whose perturbation gives this phenotype (3):
- c3ar1.L (complement C3a receptor 1 L homeolog): morpholino injection PMID:27165554
- c3.S (complement C3 S homeolog): morpholino injection PMID:27165554
- c3.L (complement C3 L homeolog): morpholino injection PMID:27165554; peptide/protein PMID:27165554

Phenotype: abnormally increased number of cell
The presence of an increased number of cell.
Identifier: XPO:0130964
Synonyms: Extra cell
